GO term: cardiac right ventricle morphogenesis
Species: Rattus norvegicus
Database: Gene Ontology annotations
Description: The process in which the right cardiac ventricle is generated and organized.
Identifier: GO:0003215
Parent terms: is a cardiac ventricle morphogenesis
Child terms with annotated genes: cardiac right ventricle formation (4); right ventricular cardiac muscle tissue morphogenesis (3)
Aspect: biological process
Evidence codes: IEA electronic annotation; ISO sequence orthology

Genes annotated directly (1):
- Ppp1r13l (protein phosphatase 1, regulatory subunit 13 like): acts upstream of or within, ISO

Genes annotated directly: involved in, IEA; ISO (7):
Hey2 Tbx20 Gata4 Sema3c Isl1 Bmpr1a Foxh1

Genes annotated directly: involved in, ISO (4):
Tgfb2, Sox4, Jag1, Gata3

Shown not to apply (1):
- Bmp4 (bone morphogenetic protein 4): involved in, ISO

Further genes annotated to more specific terms (7):
Hand1 Nkx2-5 Smarcd3 Chd7 Zfpm2 Notch1 Hand2
